protein N-glycosylation (yeast) processing in the ER
Saccharomyces cerevisiae, YeastCyc, ConsensusPathDB

Genes (4):
- CWH41 (mannosyl-oligosaccharide glucosidase)
- GTB1 (Gtb1p)
- MNS1 (mannosyl-oligosaccharide 1,2-alpha-mannosidase)
- ROT2 (glucan 1,3-alpha-glucosidase ROT2)
